Organism: Mus musculus
Source: MSigDB 2026.2.Mm, GO biological process

Members (18):
- Bmp10 (bone morphogenetic protein 10)
- Bmpr2 (bone morphogenetic protein receptor type 2)
- Ctnnb1 (catenin beta 1)
- Eya1 (EYA transcriptional coactivator and phosphatase 1)
- Gng5 (G protein subunit gamma 5)
- Hand2 (heart and neural crest derivatives expressed 2)
- Hes1 (hes family bHLH transcription factor 1)
- Isl1 (ISL1 transcription factor, LIM/homeodomain)
- Notch1 (notch 1)
- Pim1 (Pim1, proto-oncogene, serine/threonine kinase)
- Pitx2 (paired-like homeodomain transcription factor 2)
- Rbpj (recombination signal binding protein for immunoglobulin kappa J region)
- Six1 (sine oculis-related homeobox 1)
- Smad4 (SMAD family member 4)
- Sox9 (SRY (sex determining region Y)-box 9)
- Tbx1 (T-box 1)
- Tbx3 (T-box 3)
- Tbx5 (T-box 5)

Gene set: GOBP_CELL_PROLIFERATION_INVOLVED_IN_HEART_MORPHOGENESIS
cell proliferation involved in heart morphogenesis
Exact source: GO:0061323
